double-stranded RNA adenosine deaminase activity
Canis lupus familiaris, Gene Ontology annotations

Catalysis of the reaction: adenosine + H2O = inosine + NH4+, in a double-stranded RNA molecule.

Identifier: GO:0003726
Parent terms: is a deaminase activity
Aspect: molecular function
Evidence codes: IBA biological aspect of ancestor; IEA electronic annotation

Genes annotated directly (6):
- ADAD1 (adenosine deaminase domain containing 1): enables, IBA; IEA
- ADAD2 (adenosine deaminase domain containing 2): enables, IEA
- ADARB1 (adenosine deaminase RNA specific B1): enables, IBA; IEA
- ADAR (adenosine deaminase RNA specific): enables, IEA; IBA
- ADARB2 (adenosine deaminase RNA specific B2 (inactive)): enables, IBA; IEA
- ZBP1 (Z-DNA binding protein 1): enables, IEA
